GO term: RNA export from nucleus
Species: Candida albicans SC5314
Database: Gene Ontology annotations
Description: The directed movement of RNA from the nucleus to the cytoplasm.
Identifier: GO:0006405
Synonyms: RNA export from cell nucleus; RNA export out of nucleus; RNA transport from nucleus to cytoplasm; RNA-nucleus export
Parent terms: is a RNA transport; is a nuclear export
Child terms with annotated genes: mRNA export from nucleus (36); tRNA export from nucleus (4)
Aspect: biological process
Evidence codes: IBA biological aspect of ancestor

Genes annotated directly: involved in, IBA (8):
CAALFM_C105660CA, CAALFM_C306440WA, CAALFM_C405180CA, GLE2, MSN5, NSP1, NUP159, NUP188

Further genes annotated to more specific terms (38):
CAALFM_C106590CA, CAALFM_C111910WA, CAALFM_C201220WA, CAALFM_C204870CA, CAALFM_C205220CA, CAALFM_C209040WA, CAALFM_C301520CA, CAALFM_C304590WA, CAALFM_C305990CA, CAALFM_C307050WA, CAALFM_C500840WA, CAALFM_C504610WA, CAALFM_C704200CA, CEX1, CTA2, CTA24, CTA26, DBP5, ELF1, GBP2, GCR3, GLE1, KAP120, MEX67, MLP1,
MTR2, NPL3, NUP60, NUP82, NUP84, NUP85, SAC3, SBP1, SUB2, TLO1, TLO9, UTP22, UTP8
